COLFORSIN
Homo sapiens, Harmonizome dataset DGIdb Drug Targets 2026

Link: https://dgidb.org/results?searchType=drug&searchTerms=COLFORSIN
Set type: drug
Association: protein-drug associations by data aggregation and curation
Measurement: association by data aggregation

Genes (7):
NR0B1, HDAC7, RXFP2, RXFP1, AHR, GLP1R, AR
